Relations of Homo sapiens PTP4A3 in curated interaction databases, through Pathway Commons

PTP4A3 interacts with ABCD3 (IntAct/BioGRID) [PMID 17353931]; AHSA1 (IntAct) [PMID 17353931]; AIFM1 (IntAct/BioGRID) [PMID 17353931]; ARFGEF1 (IntAct) [PMID 17353931]; ARHGEF12 (BioGRID) [PMID 33961781]; ATAD3A (IntAct/BioGRID) [PMID 17353931]; ATP1A4 (IntAct) [PMID 17353931]; ATP1B3 (IntAct/BioGRID) [PMID 17353931]; ATP2A2 (IntAct/BioGRID) [PMID 17353931]; ATP6V1H (IntAct) [PMID 17353931]; ATXN10 (IntAct) [PMID 17353931]; AURKA (BioGRID) [PMID 30498084]; BAG2 (IntAct) [PMID 17353931]; CACTIN (BioGRID) [PMID 33961781]; CCAR2 (IntAct) [PMID 17353931]; CDK2 (IntAct/BioGRID) [PMID 17353931]; CDKN2A (IntAct/BioGRID) [PMID 27229929]; CHP1 (IntAct) [PMID 17353931]; CLPX (IntAct) [PMID 17353931]; CNNM3 (IntAct/BioGRID) [PMID 17353931, 24632616]; CSNK1G3 (BioGRID) [PMID 33961781]; CUEDC1 (BioGRID) [PMID 33961781]; CUL2 (IntAct/BioGRID) [PMID 17353931, 28675297]; DCAF1 (BioGRID) [PMID 28675297]; DDOST (IntAct) [PMID 17353931].
PTP4A3 interacts with DDX20 (IntAct) [PMID 17353931]; DICER1 (BioGRID) [PMID 28675297]; DIDO1 (BioGRID) [PMID 33961781]; DNAAF5 (IntAct/BioGRID) [PMID 17353931]; DNAJA1 (IntAct) [PMID 17353931]; DNAJB11 (IntAct) [PMID 17353931]; DNAJC11 (IntAct) [PMID 17353931]; DOCK7 (BioGRID) [PMID 33961781]; DPM1 (IntAct) [PMID 17353931]; ECPAS (IntAct/BioGRID) [PMID 17353931]; EFTUD2 (IntAct) [PMID 17353931]; EIF4G2 (IntAct) [PMID 17353931]; ELAVL1 (BioGRID) [PMID 19322201]; EPPK1 (IntAct) [PMID 17353931]; EWSR1 (BioGRID) [PMID 33961781]; FANCI (IntAct/BioGRID) [PMID 17353931]; FAT3 (BioGRID) [PMID 33961781]; FKBP5 (BioGRID) [PMID 28675297]; FNTA (IntAct/HPRD) [PMID 10747914, 17353931]; FNTB (IntAct/HPRD) [PMID 10747914, 17353931]; FZR1 (BioGRID) [PMID 30498084]; GBF1 (IntAct) [PMID 17353931]; GCN1 (IntAct/BioGRID) [PMID 17353931]; GEMIN4 (IntAct) [PMID 17353931]; GGT7 (IntAct) [PMID 17353931].
PTP4A3 interacts with GTF2I (IntAct/BioGRID) [PMID 17353931]; HACD3 (IntAct) [PMID 17353931]; HEATR1 (IntAct/BioGRID) [PMID 17353931]; HEATR3 (IntAct) [PMID 17353931]; HNRNPM (IntAct/BioGRID) [PMID 17353931]; HSD17B11 (IntAct) [PMID 17353931]; HUWE1 (IntAct/BioGRID) [PMID 27880917, 28675297]; IPO11 (IntAct) [PMID 17353931]; IPO4 (IntAct/BioGRID) [PMID 17353931, 28675297]; ITGA1 (BioGRID) [PMID 16472776]; KIAA0232 (BioGRID) [PMID 33961781]; KIFBP (IntAct/BioGRID) [PMID 17353931]; LRCH3 (BioGRID) [PMID 33961781]; LRPPRC (IntAct/BioGRID) [PMID 17353931, 28675297]; LTN1 (IntAct) [PMID 17353931]; MAD2L1 (IntAct) [PMID 17353931]; MCM3 (IntAct/BioGRID) [PMID 17353931]; MCM7 (IntAct) [PMID 17353931]; MDM2 (BioGRID) [PMID 33961781]; MDN1 (IntAct) [PMID 17353931]; MLF2 (IntAct/BioGRID) [PMID 27880917]; MMS19 (IntAct/BioGRID) [PMID 17353931]; MPRIP (BioGRID) [PMID 33961781]; MSH2 (IntAct/BioGRID) [PMID 17353931]; MYH14 (BioGRID) [PMID 33961781].
PTP4A3 interacts with MYH9 (BioGRID) [PMID 33961781]; MYO1B (IntAct) [PMID 17353931]; MYO1C (IntAct/BioGRID) [PMID 17353931, 33961781]; MYO1D (BioGRID) [PMID 33961781]; MYO1E (BioGRID) [PMID 33961781]; MYO5A (BioGRID) [PMID 33961781]; MYO5B (BioGRID) [PMID 33961781]; MYO5C (BioGRID) [PMID 33961781]; NAP1L4 (BioGRID) [PMID 28675297]; NCAPG (IntAct/BioGRID) [PMID 17353931]; NCDN (IntAct) [PMID 17353931]; NIN (BioGRID) [PMID 33961781]; NSMCE4A (BioGRID) [PMID 33961781]; NUBP2 (IntAct) [PMID 17353931]; NUP188 (IntAct/BioGRID) [PMID 17353931]; NUP93 (IntAct) [PMID 17353931]; OAT (IntAct) [PMID 17353931]; OPA1 (IntAct) [PMID 17353931]; PACSIN3 (BioGRID) [PMID 33961781]; PCNA (IntAct) [PMID 17353931]; PDCD6IP (IntAct) [PMID 17353931]; PDS5A (IntAct) [PMID 17353931]; PDXDC1 (IntAct) [PMID 17353931]; PIK3R3 (IntAct/BioGRID) [PMID 27880917]; POLD1 (IntAct/BioGRID) [PMID 17353931].
PTP4A3 interacts with POTEF (BioGRID) [PMID 33961781]; PPP1R12A (BioGRID) [PMID 33961781]; PPP1R9A (BioGRID) [PMID 33961781]; PRPF38A (BioGRID) [PMID 33961781]; PRPF38B (BioGRID) [PMID 33961781]; PRPSAP1 (IntAct/BioGRID) [PMID 17353931]; PSMD3 (IntAct/BioGRID) [PMID 17353931]; PSME3 (BioGRID) [PMID 28675297]; PSPH (IntAct) [PMID 17353931]; PTP4A2 (IntAct/BioGRID) [PMID 27432908, 28330616, 28514442, 33961781]; RAB3GAP1 (IntAct) [PMID 17353931]; RAB3GAP2 (IntAct/BioGRID) [PMID 17353931]; RAI14 (BioGRID) [PMID 33961781]; RBMXL1 (BioGRID) [PMID 33961781]; RP9 (BioGRID) [PMID 33961781]; RPL32 (BioGRID) [PMID 28675297]; RPS17 (BioGRID) [PMID 28675297]; SCAF11 (BioGRID) [PMID 33961781]; SEC61A1 (IntAct) [PMID 17353931]; SEC63 (IntAct) [PMID 17353931]; SFPQ (BioGRID) [PMID 33961781]; SKP2 (BioGRID) [PMID 34237211]; SLC3A2 (IntAct) [PMID 17353931]; SLTM (BioGRID) [PMID 33961781]; SMAP1 (BioGRID) [PMID 17353931].
PTP4A3 interacts with SMC2 (IntAct/BioGRID) [PMID 17353931]; SRPRB (IntAct/BioGRID) [PMID 17353931]; SSR1 (IntAct) [PMID 17353931]; SSR3 (IntAct) [PMID 17353931]; SSR4 (IntAct) [PMID 17353931]; STAT1 (IntAct) [PMID 17353931]; STRAP (IntAct) [PMID 17353931]; SURF4 (IntAct) [PMID 17353931]; SVIL (BioGRID) [PMID 33961781]; TANGO6 (IntAct) [PMID 17353931]; TBC1D15 (IntAct) [PMID 17353931]; TIMM23 (IntAct) [PMID 17353931]; TJP2 (BioGRID) [PMID 33961781]; TMEM33 (IntAct/BioGRID) [PMID 17353931]; TMEM41B (IntAct) [PMID 17353931]; TMOD2 (BioGRID) [PMID 33961781]; TNPO2 (IntAct/BioGRID) [PMID 17353931]; TNPO3 (IntAct) [PMID 17353931]; TOMM22 (IntAct) [PMID 17353931]; TPM4 (IntAct/BioGRID) [PMID 28330616]; TTC27 (IntAct/BioGRID) [PMID 17353931]; TTI1 (IntAct) [PMID 17353931]; TUBG2 (IntAct) [PMID 17353931]; UBE2O (BioGRID) [PMID 28675297]; UBE3C (IntAct) [PMID 17353931].
PTP4A3 interacts with UBE4A (IntAct/BioGRID) [PMID 17353931]; UBR5 (BioGRID) [PMID 28675297]; UFL1 (IntAct) [PMID 17353931]; ULBP3 (BioGRID) [PMID 33961781]; UNC45A (IntAct) [PMID 17353931]; USO1 (IntAct/BioGRID) [PMID 17353931]; USP11 (BioGRID) [PMID 28675297]; USP4 (BioGRID) [PMID 26669864]; VCPIP1 (BioGRID) [PMID 28675297]; XPO5 (IntAct/BioGRID) [PMID 17353931]; XPO7 (IntAct/BioGRID) [PMID 17353931]; ZC3H4 (BioGRID) [PMID 33961781]; ZW10 (IntAct) [PMID 17353931].